FAM20A (Homo sapiens): relations recorded in curated interaction databases

FAM20A interacts with AMBN (IntAct) [PMID 25789606]; AMTN (IntAct) [PMID 25789606]; ENAM (IntAct) [PMID 25789606]; FAM20C (IntAct) [PMID 25789606]; PRKN (BioGRID) [PMID 35256949].